# Systemic onset juvenile chronic arthritis

Organism: Homo sapiens
Source: DisGeNET, curated associations
Class: Disease or Syndrome

Associated genes (4):
- IL6 (interleukin 6): score 0.40; ORPHANET; 0 papers
- LACC1 (laccase domain multifunctional purine nucleosidase 1): score 0.35; ORPHANET; 1 papers
- HLA-DRB1 (major histocompatibility complex, class II, DR beta 1): score 0.32; ORPHANET; 1 papers
- MIF (macrophage migration inhibitory factor): score 0.32; ORPHANET; 0 papers

UMLS: C1384600
